# abnormal lung hysteresivity

Organism: Mus musculus
Source: Mouse Genome Informatics, Mammalian Phenotype annotations of single-gene genotypes

anomaly in the lung tissue property defined as the ratio of dissipated energy to stored energy over a respiratory cycle; it can be measured as the area enclosed by a pressure-volume loop of the lung, and is dependent on composition and microstructure of the tissue components such as the elastic connective tissue

Genes whose perturbation gives this phenotype (5):
- Cby1 (chibby family member 1, beta catenin antagonist): Cby1<tm1Ktkm>/Cby1<tm1Ktkm> PMID:21049041
- Apoe (apolipoprotein E): Apoe<tm1Unc>/Apoe<tm1Unc> PMID:18344414
- Fstl1 (follistatin-like 1): Fstl1<tm1Ajn>/Fstl1<tm1Ajn> PMID:31834999
- Tpsg1 (tryptase gamma 1): Tpsg1<tm1.2Rls>/Tpsg1<tm1.2Rls> PMID:24821729
- Sftpc (surfactant associated protein C): Sftpc<tm1Swg>/Sftpc<tm1Swg> PMID:11344267

Identifier: MP:0010950
Parent terms: is a abnormal respiratory system physiology
